Organism: Aspergillus nidulans FGSC A4
Source: Gene Ontology annotations
Aspect: cellular component
Evidence codes: IBA biological aspect of ancestor; IEA electronic annotation

Genes annotated directly (3):
- tim10: part of, IEA
- tim13 (protein translocase subunit TIM13): part of, IBA; IEA
- tim9 (protein transporter tim9): part of, IBA

GO term: mitochondrial intermembrane space chaperone complex
mitochondrial protein-containing complex localised in the mitochondrial inner membrane space that chaperones proteins to the TIM22 complex for insertion into the mitochondrial inner membrane.
Identifier: GO:0042719
Synonyms: small TIM complex
Parent terms: is a mitochondrial protein-containing complex; part of mitochondrial intermembrane space
